Organism: Danio rerio
Source: Gene Ontology annotations
Aspect: biological process
Evidence codes: IBA biological aspect of ancestor; IEA electronic annotation; IMP mutant phenotype; ISS sequence or structural similarity

Genes annotated directly (12):
- bms1 (BMS1 ribosome biogenesis factor): acts upstream of or within, IMP PMID:23021545
- dcaf13 (ddb1 and cul4 associated factor 13): involved in, ISS
- dkc1 (dyskerin pseudouridine synthase 1): acts upstream of or within, IMP PMID:22299032
- esf1: acts upstream of or within, IMP PMID:30073783 | involved in, IEA; IBA
- gar1 (GAR1 ribonucleoprotein): acts upstream of or within, IMP PMID:22299032
- ltv1 (LTV1 ribosome biogenesis factor): acts upstream of or within, IMP PMID:34692673
- nol9 (nucleolar protein 9): acts upstream of or within, IMP PMID:26624285
- nop10 (NOP10 ribonucleoprotein homolog (yeast)): acts upstream of or within, IMP PMID:21921046
- nucleolin (nucleolin multifunctional protein): acts upstream of or within, IMP PMID:24077883 | involved in, IBA
- si:dkey-251i10.3 (si:dkey-251i10.3): involved in, IEA; IBA
- utp15 (UTP15 small subunit processome component): involved in, IEA; IBA
- wdr36 (WD repeat domain 36): acts upstream of or within, IMP PMID:18469340 | involved in, IEA; IBA

Genes annotated directly: involved in, IEA (19):
- dimt1l (DIM1 dimethyladenosine transferase 1-like (S. cerevisiae))
- rrp36
- pin4 (protein (peptidylprolyl cis/trans isomerase) NIMA-interacting, 4 (parvulin))
- ftsj3 (FtsJ RNA 2'-O-methyltransferase 3)
- tfb1m (transcription factor B1, mitochondrial)
- rpf1 (ribosome production factor 1 homolog)
- rexo4 (RNA exonuclease 4)
- rrp15
- ddx21 (DExD-box helicase 21)
- brix1 (biogenesis of ribosomes BRX1)
- mphosph10 (M-phase phosphoprotein 10 (U3 small nucleolar ribonucleoprotein))
- pdcd11 (programmed cell death 11)
- rbfa (ribosome binding factor A)
- rrp1
- dis3 (DIS3 exosome endoribonuclease and 3'-5' exoribonuclease)
- utp25 (UTP25 small subunit processor component)
- las1l (LAS1 like ribosome biogenesis factor)
- bop1 (BOP1 ribosomal biogenesis factor)
- rrp8

Genes annotated directly: involved in, IBA (9):
- lyar (Ly1 antibody reactive homolog (mouse))
- rps7 (ribosomal protein S7)
- pih1d2 (PIH1 domain containing 2)
- ddx10 (DEAD-box helicase 10)
- wdr18 (WD repeat domain 18)
- pop5 (POP5 homolog, ribonuclease P/MRP subunit)
- nol6 (nucleolar protein 6 (RNA-associated))
- imp3 (IMP U3 small nucleolar ribonucleoprotein 3)
- pih1d1 (PIH1 domain containing 1)

Further genes annotated to more specific terms (47):
- aatf (apoptosis antagonizing transcription factor)
- c1d (C1D nuclear receptor corepressor)
- ddx52 (DExD-box helicase 52)
- ddx55 (DEAD-box helicase 55)
- eif6 (eukaryotic translation initiation factor 6)
- exosc1 (exosome component 1)
- exosc10 (exosome component 10)
- exosc2 (exosome component 2)
- exosc9 (exosome component 9)
- fbxw11a (F-box and WD repeat domain containing 11a)
- fdxacb1 (ferredoxin-fold anticodon binding domain containing 1)
- gnl3 (G protein nucleolar 3)
- heatr1 (HEAT repeat containing 1)
- kri1 (KRI1 homolog)
- lsm6 (LSM6 homolog, U6 small nuclear RNA and mRNA degradation associated)
- mak16 (MAK16 homolog (S. cerevisiae))
- mettl25b (methyltransferase like 25B)
- mettl5 (methyltransferase 5, N6-adenosine)
- mrm1
- ngdn (neuroguidin, EIF4E binding protein)
- nhp2 (NHP2 ribonucleoprotein homolog (yeast))
- nob1 (NIN1 (RPN12) binding protein 1 homolog)
- noc4l (nucleolar complex associated 4 homolog)
- nol10 (nucleolar protein 10)
- nol11 (nucleolar protein 11)
- nop2 (NOP2 nucleolar protein homolog (yeast))
- nsa2 (NSA2 ribosome biogenesis homolog (S. cerevisiae))
- nsun5 (NOP2/Sun RNA methyltransferase 5)
- nsun6 (NOP2/Sun RNA methyltransferase 6)
- pak1ip1 (PAK1 interacting protein 1)
- pes1 (pescadillo ribosomal biogenesis factor 1)
- rexo1 (REX1, RNA exonuclease 1 homolog)
- riok2 (RIO kinase 2 (yeast))
- rpl35 (ribosomal protein L35)
- rps21 (ribosomal protein S21)
- rps28 (ribosomal protein S28)
- rpusd1 (RNA pseudouridine synthase domain containing 1)
- rpusd2 (RNA pseudouridine synthase domain containing 2)
- rpusd4 (RNA pseudouridine synthase D4)
- rrp9
- sde2 (SDE2 telomere maintenance homolog (S. pombe))
- tsr1 (TSR1 ribosome maturation factor)
- tsr2 (TSR2 ribosome maturation factor)
- urb1 (URB1 ribosome biogenesis homolog)
- utp23 (UTP23 small subunit processome component)
- wdr12 (WD repeat domain 12)
- zgc:152968 (zgc:152968)

GO term: rRNA processing
Any process involved in the conversion of a primary ribosomal RNA (rRNA) transcript into one or more mature rRNA molecules.
Identifier: GO:0006364
Parent terms: is a RNA processing; is a rRNA metabolic process; part of ribosome biogenesis
Child terms with annotated genes: rRNA modification (17); maturation of 5.8S rRNA (21); maturation of LSU-rRNA (16); endonucleolytic cleavage of tricistronic rRNA transcript (SSU-rRNA, 5.8S rRNA, LSU-rRNA) (11); rRNA 5'-end processing (1); maturation of SSU-rRNA (23); rRNA 3'-end processing (8)
